# phenylalanyl-tRNA aminoacylation

Organism: Caenorhabditis elegans
Source: Gene Ontology annotations
Aspect: biological process
Evidence codes: IBA biological aspect of ancestor; IEA electronic annotation

The process of coupling phenylalanine to phenylalanyl-tRNA, catalyzed by phenylalanyl-tRNA synthetase. The phenylalanyl-tRNA synthetase is a class-II synthetase. However, unlike other class II enzymes, The activated amino acid is transferred to the 2'-OH group of a phenylalanine-accepting tRNA. The 2'-O-aminoacyl-tRNA will ultimately migrate to the 3' position via transesterification.

Genes annotated directly (4):
- fars-1 (phenylalanine--tRNA ligase): involved in, IEA; IBA
- fars-2 (phenylalanine--tRNA ligase): involved in, IEA; IBA
- fars-3 (Phenylalanine--tRNA ligase beta subunit): involved in, IEA; IBA
- Y54E10A.6 (B3/B4 tRNA-binding domain-containing protein): involved in, IEA

Identifier: GO:0006432
Parent terms: is a tRNA aminoacylation for protein translation
